Organism: Arabidopsis thaliana
Source: Gene Ontology annotations
Aspect: molecular function
Evidence codes: IEA electronic annotation

Genes annotated directly (1):
- AT1G27530 (ubiquitin-fold modifier-conjugating enzyme): enables, IEA

GO term: UFM1 conjugating enzyme activity
Isoenergetic transfer of UFM1 from one protein to another via the reaction X-UFM1 + Y = Y-UFM1 + X, where both the X-UFM1 and Y-UFM1 linkages are thioester bonds between the C-terminal amino acid of UFM1 and a sulfhydryl side group of a cysteine residue.
Identifier: GO:0061657
Parent terms: is a ubiquitin-like protein conjugating enzyme activity; is a UFM1 transferase activity
